Centruroides mascota: curated Gene Ontology annotations
Source: UniProt-GOA
Evidence codes: EXP inferred from experiment

extracellular region (cellular component, GO:0005576)
- C0HME1 (Beta-toxin Cmasc1): located in, EXP PMID:40712894
- C0HME2 (Beta-toxin Cmasc2): located in, EXP PMID:40712894
